TG(18:1(11Z)/18:3(9Z,12Z,15Z)/20:3(5Z,8Z,11Z))
Homo sapiens, Harmonizome dataset HMDB Metabolites of Enzymes

Link: http://www.hmdb.ca/metabolites/HMDB49558
Set type: metabolite
Association: protein-metabolite associations by manual literature curation
Measurement: association by literature curation

Genes (34):
APOA1, APOA4, APOA5, APOB, APOC3, APOE, CD36, CEL, CES1, CETP, CPT1A, CPT1B, CPT2, DGAT1, DGAT2, LIPA, LIPC, LIPE, LIPF, LIPG, LPL, MGLL, MOGAT1, MOGAT2, MOGAT3,
MTTP, P4HB, PLB1, PNLIP, PNLIPRP1, PNLIPRP2, PNPLA3, PNPLA4, SLC27A1
